Dendrocnide excelsa: curated Gene Ontology annotations
Source: UniProt-GOA
Evidence codes: IDA direct assay; ISS sequence or structural similarity

sodium channel regulator activity (molecular function, GO:0017080)
- P0DQP3 (Excelsatoxin A): enables, IDA PMID:32938666; enables, IDA PMID:37117223

toxin activity (molecular function, GO:0090729)
- P0DQP3: enables, IDA PMID:32938666; enables, IDA PMID:37117223

extracellular region (cellular component, GO:0005576)
- A0A976XK90 (Beta/delta-urticatoxin-De2a): located in, ISS
